Organism: Canis lupus familiaris
Source: Gene Ontology annotations
Aspect: biological process
Evidence codes: IEA electronic annotation

Genes annotated directly: involved in, IEA (4):
- IL12B (interleukin 12B)
- HSPH1 (heat shock protein family H (Hsp110) member 1)
- IL23A (interleukin 23 subunit alpha)
- IL12A (interleukin 12A)

Further genes annotated to more specific terms (1):
- RASAL3 (RAS protein activator like 3)

GO term: positive regulation of NK T cell activation
Any process that activates or increases the frequency, rate or extent of natural killer T cell activation.
Identifier: GO:0051135
Synonyms: positive regulation of natural killer T cell activation; positive regulation of natural T cell activation; positive regulation of NK T lymphocyte activation; positive regulation of NK T-cell activation; positive regulation of NK T-lymphocyte activation; positive regulation of NKT cell activation
Parent terms: is a positive regulation of alpha-beta T cell activation; is a regulation of NK T cell activation
Regulates: positively regulates NK T cell activation
Child terms with annotated genes: positive regulation of NK T cell proliferation (3)
